Factor: NOTCH3 (notch receptor 3)
Species: Homo sapiens
Database: GTRD 20.06
Method: at least one ChIP-seq meta-cluster of the factor in the promoter, -1000 to +100 bp from the transcription start site

Bound genes (1774):
AACS, AAR2, ABCA4, ABCC9, ABCD1, ABCD4, ABHD13, ABI2, ABLIM1, AC001226.1, AC004466.2, AC004839.2, AC004946.2, AC005332.1, AC005529.1, AC007100.1, AC007679.1, AC008115.1, AC009107.1, AC009119.2, AC010422.2, AC012358.3, AC012363.1, AC012451.1, AC016257.1,
AC016773.1, AC018521.2, AC018761.4, AC025947.1, AC039056.1, AC073133.2, AC087257.1, AC087752.3, AC090360.1, AC093503.1, AC098850.2, AC104117.3, AC120114.2, AC122710.2, AC123912.1, AC131159.2, AC131391.1, AC243829.1, ACAA2, ACADL, ACADM, ACOT11, ACTN1, ACTR3C, ADAM28,
ADAMTS1, ADCYAP1, ADD1, ADHFE1, ADIRF, ADISSP, ADNP, AF111169.1, AF213884.3, AFDN, AFG2A, AFG3L1P, AGGF1P8, AGK, AHI1, AHI1-DT, AIRIM, AKAP7, AKR1D1, AL021937.4, AL023806.1, AL031687.1, AL034428.1, AL035541.1, AL050320.1,
AL109954.2, AL118522.1, AL121917.2, AL132719.1, AL136172.1, AL136181.1, AL137244.1, AL137798.1, AL138762.1, AL138831.2, AL138966.2, AL139246.5, AL157392.3, AL158211.3, AL162311.3, AL354696.1, AL357314.1, AL357558.1, AL358781.1, AL359711.2, AL450469.1, AL606970.1, AL645941.1, AL691403.2, ALDH5A1,
ALG11, ALKBH2, AMMECR1LP1, AMZ2, ANAPC15, ANAPC16, ANAPC4, ANGEL2, ANKEF1, ANKRD20A11P, ANKRD20A5P, ANKRD29, ANKRD36B, ANKRD66, ANLN, ANP32A, ANTKMT, ANTXR1, ANTXR2, AP000240.1, AP000302.1, AP000640.1, AP000894.3, AP000911.1, AP000959.1,
AP000962.1, AP001043.1, AP001107.2, AP001160.2, AP001172.2, AP001178.1, AP001412.1, AP001432.1, AP001434.1, AP001439.1, AP001610.3, AP002856.3, AP003900.1, AP005264.3, AP005482.2, AP4M1, APEX1, APLF, APMAP, APOBR, APP, APP-DT, APPL2, AREL1, ARF5,
ARFGEF2, ARFIP1, ARHGAP24, ARHGAP40, ARHGAP45, ARHGAP5, ARID1A, ARID1B, ARL16, ARL2BP, ARL5B, ARMC10, ARMH1, ARNT, ARSG, ASCC1, ASPG, ASPHD1, ASXL1, ATF6B, ATG3, ATG4C, ATL1, ATM, ATP13A1,
ATP1A3, ATP2C2, ATP5MFP1, ATP5PO, ATP6V0D1, ATP6V0D1-DT, ATP6V0E1, ATP6V1D, ATP7B, ATP8A2P2, ATP9A, ATXN8OS, AURKB, AZU1P1, B3GALT5-AS1, B3GLCT, BACE2, BAG3, BARD1, BAZ1A-AS1, BCAP29, BCAP31, BCLAF1, BDNF-AS, BID,
BIRC3, BIVM, BIVM-ERCC5, BLCAP, BLOC1S2, BORCS7, BRD2, BRIX1, BRK1, BRPF3, BRWD1, BTBD3, BTBD7, BTF3L4, BTG1, BTN2A3P, C10orf88B, C11orf96, C12orf43, C12orf75, C14orf93, C1orf174, C1orf185, C20orf141, C2orf68,
C8orf74, CAB39L, CABYR, CACNB2, CACYBPP3, CALB2, CALM1, CALM3, CALN1, CAMK2G, CAP1, CAPG, CAPNS1, CASP4, CASP7, CAT, CBFA2T2, CBR1, CBX3, CCDC102B, CCDC137, CCDC146, CCDC169, CCDC169-SOHLH2, CCDC171,
CCDC18, CCDC83, CCDC86, CCDC88A, CCDC88C, CCNI, CCT8, CD163, CD164, CD248, CD28, CD3D, CD47, CDC123, CDC20, CDC20-DT, CDH4-AS2, CDIPT, CDIPTOSP, CDK5R2, CDK5RAP1, CDK5RAP3, CDNF, CEACAM21, CELF1,
CENPBD1P, CENPO, CENPT, CEP135, CEP250, CEP295, CEP95, CERS3, CFAP184, CFAP298, CFAP298-TCP10L, CFAP61, CGRRF1, CHD1, CHD9, CHEK1, CHKA, CHMP3, CHODL, CHRNA3, CIART, CIMIP2B, CIRBP, CKAP2, CKAP2-DT,
CLDN10-AS1, CLEC14A, CLEC2D, CLIC6, CLK2, CLN3, CLTA, CMTM3, CMTR1, CNGA1, CNIH2, CNNM1, CNOT10, CNOT4, CNOT9, CNTROB, COA4, COL15A1, COLGALT1, COMMD6, COPS4, COQ6, CORO1C, COX20, COX4I1,
COX7C, CPB2-AS1, CPLANE1, CPNE1, CPT2, CRAT, CREB1, CREB3L2, CREB5, CRISPLD2, CRLS1, CRNKL1, CROCC, CROCCP2, CRYGN, CRYZL1, CSNK1G2, CSNK2A2, CSPG5, CSTF1, CT75, CTBP2, CTR9, CTRL, CTSG,
CU104787.1, CUEDC1, CUL5, CXCL16, CYB561, CYP2E1, CYP2U1, CYP46A1, CYP4A27P, DAAM1, DAB2, DBIL5P, DBT, DCAF17, DCAF5, DCHS2, DCLRE1A, DCTD, DCTN6, DCTN6-DT, DCUN1D5, DDHD1, DDHD1-DT, DDI2, DDX39B,
DDX39B-AS1, DDX42, DDX50, DDX6, DEDD, DENND6A, DENND6A-DT, DGKD, DGLUCY, DGUOK, DHRS4, DHRS4-AS1, DHX40, DHX58, DIAPH1, DLEU1-AS1, DLGAP4, DLGAP5, DLST, DNAAF2, DNAH7, DNAJC3, DNAJC3-DT, DNAJC8, DONSON,
DOP1B, DPM1, DPP6, DPY19L2P4, DR1, DSCAM, DSCC1, DSCR4, DSCR8, DSE, DSG1-AS1, DTX1, DTX4, DUSP11, DUSP5, DUT, DUX4, DUX4L16, DYNC1LI1, DYNLL2, DYNLL2-DT, DYNLT1, E2F6, EAPP, ECRG4,
ECT2L, EDRF1-AS1, EEF1G, EFCAB14, EFCAB6, EFCAB6-DT, EFTUD2, EIF2AK4, EIF2S3, EIF4ENIF1, EIF5A, ELF2, ELMO2, ELMOD2, ELOVL1, ELOVL6, ELP3, ELP4, EML1, EML3, ENKUR, ENPP2, ENPP3, ENSAP1, ENSG00000112541,
ENSG00000124224, ENSG00000151327, ENSG00000156273, ENSG00000157306, ENSG00000159216, ENSG00000175170, ENSG00000176912, ENSG00000177197, ENSG00000184012, ENSG00000185168, ENSG00000187172, ENSG00000196096, ENSG00000196605, ENSG00000201384, ENSG00000203435, ENSG00000203616, ENSG00000203709, ENSG00000205534, ENSG00000205622, ENSG00000213411, ENSG00000214439, ENSG00000215067, ENSG00000215156, ENSG00000215158, ENSG00000215482,
ENSG00000215483, ENSG00000215486, ENSG00000215909, ENSG00000217783, ENSG00000218502, ENSG00000219368, ENSG00000223488, ENSG00000223503, ENSG00000223725, ENSG00000223745, ENSG00000224388, ENSG00000224505, ENSG00000224616, ENSG00000224669, ENSG00000224807, ENSG00000225745, ENSG00000225746, ENSG00000225760, ENSG00000225813, ENSG00000226004, ENSG00000226043, ENSG00000227271, ENSG00000227352, ENSG00000227508, ENSG00000227857,
ENSG00000228055, ENSG00000228065, ENSG00000228283, ENSG00000228711, ENSG00000229046, ENSG00000229204, ENSG00000229473, ENSG00000229766, ENSG00000230021, ENSG00000230124, ENSG00000230142, ENSG00000230155, ENSG00000230323, ENSG00000230450, ENSG00000230526, ENSG00000230731, ENSG00000230866, ENSG00000231071, ENSG00000231404, ENSG00000231755, ENSG00000232229, ENSG00000232241, ENSG00000232608, ENSG00000232925, ENSG00000233109,
ENSG00000233183, ENSG00000233352, ENSG00000233797, ENSG00000234008, ENSG00000234016, ENSG00000234107, ENSG00000234261, ENSG00000234703, ENSG00000234983, ENSG00000235102, ENSG00000235108, ENSG00000235312, ENSG00000235554, ENSG00000236354, ENSG00000236790, ENSG00000236894, ENSG00000237118, ENSG00000237259, ENSG00000237423, ENSG00000237499, ENSG00000237646, ENSG00000237945, ENSG00000239809, ENSG00000239944, ENSG00000240050,
ENSG00000241353, ENSG00000241641, ENSG00000241690, ENSG00000243440, ENSG00000243995, ENSG00000244036, ENSG00000244676, ENSG00000245322, ENSG00000245904, ENSG00000248019, ENSG00000248375, ENSG00000248668, ENSG00000248785, ENSG00000248840, ENSG00000248861, ENSG00000248873, ENSG00000249673, ENSG00000250222, ENSG00000250299, ENSG00000250860, ENSG00000250973, ENSG00000251112, ENSG00000251131, ENSG00000251463, ENSG00000251495,
ENSG00000251604, ENSG00000252096, ENSG00000252139, ENSG00000253242, ENSG00000253582, ENSG00000253912, ENSG00000253961, ENSG00000254406, ENSG00000254635, ENSG00000254678, ENSG00000255093, ENSG00000256073, ENSG00000257052, ENSG00000257327, ENSG00000257668, ENSG00000258186, ENSG00000258404, ENSG00000258500, ENSG00000258511, ENSG00000258655, ENSG00000258704, ENSG00000258748, ENSG00000258870, ENSG00000258957, ENSG00000259781,
ENSG00000260479, ENSG00000260571, ENSG00000260576, ENSG00000260806, ENSG00000261439, ENSG00000261485, ENSG00000261915, ENSG00000263884, ENSG00000263963, ENSG00000266236, ENSG00000266256, ENSG00000266969, ENSG00000267063, ENSG00000267140, ENSG00000267322, ENSG00000267334, ENSG00000267422, ENSG00000267477, ENSG00000267654, ENSG00000268784, ENSG00000268869, ENSG00000269533, ENSG00000269961, ENSG00000270316, ENSG00000270912,
ENSG00000271071, ENSG00000271099, ENSG00000271180, ENSG00000271250, ENSG00000271251, ENSG00000271625, ENSG00000271652, ENSG00000271949, ENSG00000272259, ENSG00000272269, ENSG00000272273, ENSG00000272274, ENSG00000272524, ENSG00000272734, ENSG00000272896, ENSG00000272989, ENSG00000273297, ENSG00000273541, ENSG00000274214, ENSG00000274396, ENSG00000274836, ENSG00000274864, ENSG00000275294, ENSG00000275630, ENSG00000275945,
ENSG00000276556, ENSG00000276873, ENSG00000277496, ENSG00000277694, ENSG00000278181, ENSG00000278305, ENSG00000278333, ENSG00000278482, ENSG00000279029, ENSG00000279090, ENSG00000279212, ENSG00000279363, ENSG00000279423, ENSG00000279453, ENSG00000279939, ENSG00000280129, ENSG00000280363, ENSG00000280537, ENSG00000281721, ENSG00000281969, ENSG00000282870, ENSG00000282907, ENSG00000282995, ENSG00000283515, ENSG00000283695,
ENTPD1-AS1, ENY2, EPCIP, EPCIP-AS1, EPSTI1, ERCC1, ERG, ERG28, ERICH6B, ERVK3-1, ESD, ESF1, ESR2, ETFBKMT, ETS2, ETV1, EVL, EXD2, EXOC3, EXOSC8, EXTL1, EXTL3, F8, FAM107B, FAM217B,
FAM24B, FAM3B, FAM91A1, FARP1, FARS2, FBXL13, FBXL3, FBXL5, FBXL8, FBXO21, FBXO3, FBXO48, FBXO6, FBXW4, FCF1, FEM1B, FGF14, FKTN, FKTN-AS1, FLOT1, FNDC1-IT1, FNIP2, FOS, FOXN2, FOXP1,
FRAT2, FRG1BP, FTO, FUNDC2, FUOM, FYRD1, G2E3P1, GABPA, GALNT11, GART, GAS7, GATB, GBA1, GCLC, GDPD1, GEMIN4, GET1, GGT1, GID8, GJE1, GLB1, GLRX5, GLYATL1, GMEB2, GNA15-DT,
GNG2, GNPAT, GOLGA7B-DT, GOPC, GPR108, GPR137C, GPR15LG, GPR17, GRAMD4, GRID1, GRM4, GRN, GSR, GSTO2, GTF2H4, GTSF1L, GUCY1A1, H1-4, H2AC10P, H3-3B, H4C16, H6PD, HABP2, HACE1, HAUS4,
HBP1, HCK, HDHD5, HDHD5-AS1, HECTD1, HEG1, HERC3, HERPUD1, HES1, HES4, HEXIM2-AS2, HEY1, HEY2, HGS, HINT1, HLA-DMA, HLCS, HLCS-AS1, HM13, HMGB1, HMGB3P22, HMGCS1, HMGN1, HMGN1P5, HNRNPA2B1,
HNRNPF, HOOK2, HOTAIRM1, HPCAL1, HPS4, HS3ST3B1, HS6ST1, HSPA13, HSPA14, HSPA7, HSPD1P7, HTATSF1, HTR5BP, HUNK, ICAM2, ICAM4, ICE2, IFI27L1, IFIT3, IFNAR1, IFT52, IFT88, IGHV1-14, IGHV2-26, IGHV3-36,
IGHV7-34-1, IGHVII-30-1, IGSF5, IKBKB-DT, IMMP1L, ING3, INO80C, INSIG1, INSIG1-DT, IPO5, IRF8, ISCA2, ISG15, IST1, ITGA4, ITIH5, ITSN1, JAKMIP3, JKAMP, JPH4, KANK1, KAT14, KAT6A, KAT6B, KBTBD6-DT,
KCNE1, KCNE2, KCNG3, KCNH3, KCNMA1, KCNS1, KCTD10, KDM1A, KDM1B, KDM5A, KDM8, KEL, KHDRBS2, KIAA1217, KIF13B, KIF18B, KIF20B, KIF26A, KIF4A, KIF5C, KIFBP, KIFC3, KIZ, KLHDC4, KLLN,
KMT5A, KRABD3, KRAS, KRT26, KRTAP19-2, KRTAP19-3, KRTAP19-5, KRTAP19-7, KRTAP20-2, KRTAP6-2, KRTAP8-1, KTN1, L3HYPDH, LACTB2-AS1, LAP3, LATS1, LCA5L, LCK, LCP1, LDHC, LDLRAD4, LEF1-AS1, LEPR, LEPROT, LETM2,
LGMN, LHPP, LIFR-AS1, LIG1, LIG4, LIMCH1, LINC00114, LINC00189, LINC00310, LINC00426, LINC00463, LINC00540, LINC00554, LINC00602, LINC00654, LINC00658, LINC00705, LINC00710, LINC00921, LINC01053, LINC01134, LINC01140, LINC01168, LINC01215, LINC01229,
LINC01255, LINC01260, LINC01535, LINC01607, LINC01697, LINC01742, LINC01864, LINC02251, LINC02266, LINC02593, LINC02621, LINC02633, LINC02643, LINC02716, LINC02731, LINC02777, LIPA, LITAF, LMAN2L, LOC100128293, LOC100131041, LOC100131425, LOC100288208, LOC100288590, LOC100419859,
LOC100420839, LOC101927692, LOC105370103, LOC105371335, LOC105372753, LOC107985101, LOC124900242, LOC124900372, LOC124901189, LOC124902108, LOC124902534, LOC124903255, LOC124905012, LOC124905092, LOC124905166, LOC124907978, LOC284788, LPIN3, LRAT, LRCH1, LRR1, LRRC27, LRRC37A6P, LRRC4C, LRRC59,
LRRC61, LRRC63, LRRC8C, LRRC8C-DT, LRRCC1, LRRFIP1, LRRN4, LSM14B, LSM5, LST1, LTA4H, LTN1, LYPD5, LYRM4, LZIC, LZTFL1, LZTS1, MADCAM1, MADD, MAFTRR, MAGED2, MAGEH1, MAGT1, MALAT1, MAN1A1,
MAP3K3, MAP3K7, MAP3K7CL, MAP3K8, MAP4K1, MAP4K5, MAPK1IP1L, MARK1, MBTD1, MCF2L, MCM8, MCM8-AS1, MCMBP, ME1, MED10, MED15, MED23, MEOX1, Metazoa_SRP, METTL13, METTL21A, METTL2A, METTL8, MFHAS1, MFSD11,
MGARP, MGRN1, MHENCR, MIGA1, MIPEPP3, MIR1302-3, MIR3613, MIR4294, MIR4425, MIR4512, MIR4536-1, MIR4733, MIR520B, MIR647, MIR6813, MIR7111, MIR7151, MIR8075, MIR99AHG, MLEC, MMP24OS, MOK, MORC3, MORF4L1, MOV10,
MROH1, MROH8, MRPL39, MRPL42, MRPL48, MRPL49, MRPS17, MRPS30, MRPS30-DT, MRPS31P5, MS4A14, MS4A7, MSI2, MSMB, MST1, MT-ND2, MT-ND6, MT-RNR1, MT-TA, MT-TC, MT-TE, MT-TF, MT-TH, MT-TI, MT-TM,
MT-TN, MT-TP, MT-TS2, MT-TT, MT-TY, MT2A, MTA3P1, MTCL1, MTCO3P12, MTF2, MTFR1, MTG2, MTND5P11, MTPAP, MTRF1L, MTUS1, MUC6, MX1, MYCBP2, MYCBP2-AS1, MYH14, MYH9, MYL4, MYO18A, MZB1,
NACA, NAE1, NANOS3, NAP1L4P3, NAPG, NARF, NAT10, NBPF1, NCAPG, NCOR2, NDC1, NDRG1, NDUFA12, NDUFA6, NDUFAF5, NDUFB2-AS1, NDUFB8P2, NEIL2, NEURL4, NF1, NFKB1, NFYB, NGLY1, NHLRC3, NIN,
NINJ1, NIPSNAP1, NIPSNAP2, NKILA, NKTR, NLRP13, NMD3, NMNAT1, NOL4L, NOLC1, NOPCHAP1, NPAT, NPRL2, NRIP1, NRSN2, NRXN3, NSUN6, NUCB2, NUDCD1, NUDT15, NUDT5, NUDT6, NUP210, NUP58, NUP98,
NUTF2, OBI1-AS1, OBSCN, ODR4, OGA, OLMALINC, OPA3, OPRK1, OPRM1, OR10H5, ORC3, OSBPL5, OSGEP, OTUD6B-AS1, OXR1, OXSM, P2RX1, PA2G4, PABPC1L, PAFAH1B2, PAFAH1B3, PAFAH2, PAIP1, PALD1, PAN3,
PANK1, PANK1-AS1, PANK2, PAPLN, PARGP1, PARP2, PAXBP1, PAXBP1-AS1, PCBD1, PCBP1, PCBP1-AS1, PCCA, PCDH8, PCED1A, PCP4, PCSK7, PDIA4, PDSS1, PDZD11, PER1, PES1, PET117, PGAM3P, PHACTR3, PHF11,
PHF8, PHLDB1, PIAS4, PIGG, PIGH, PIGP, PIK3AP1, PIK3R3, PIP4P1, PISD, PITRM1, PLAGL2, PLCXD2, PLEKHA2, PLEKHG2, PMEPA1, PMS2CL, PNKD, PNKP, PODN, POFUT1, POGLUT3, POLB, POLR1F, POM121,
POMGNT2, POU6F2, POU6F2-AS1, PPIL4, PPM1A, PPP1CC, PPP1R26P1, PPP1R3D, PPP2R2C, PPP2R5C, PPP4R3A, PPP5D1P, PPP6R3, PRC1, PRCP, PRELID3BP5, PRKAR1A, PRM1, PRORSD1P, PROSER1, PRPF19, PRPF4, PSEN1, PSG6, PSMC2,
PSMG1, PTEN, PTER, PTK2, PTK6, PTPA, PTPN3, PTPRK, PTPRU, PTRHD1, PWWP3A, PXMP2, PYM1, R3HDM4, RAB11A, RAB11FIP2, RAB30, RAB30-DT, RAB3IP, RAB3IP-DT, RAD1, RAD51, RAD51B, RAD51C, RALA,
RALB, RALGAPA1, RALY, RANBP3, RAP2A, RARS2, RASGEF1B, RASSF2, RB1, RB1-DT, RB1CC1, RBBP7, RBFA, RBM11, RBM12, RBM17, RBM26, RBM26-AS1, RBM47, RBMS1, RCAN1, RCBTB2, RCOR1, RCVRN, RDH10,
RDH12, REC8, REEP2, REEP5, REPIN1, REPS1, RETREG3, RFC2, RFC5, RFX8, RGCC, RHOBTB1, RHOT1, RHOT2, RILPL1, RIPK1, RN7SKP114, RN7SKP186, RN7SKP34, RN7SL164P, RN7SL288P, RN7SL491P, RN7SL542P, RN7SL561P, RN7SL575P,
RN7SL827P, RNA5SP194, RNA5SP21, RNA5SP283, RNA5SP29, RNA5SP309, RNA5SP469, RNA5SP484, RNASEH2B, RNASEK, RNASEK-C17orf49, RNF103, RNF103-CHMP3, RNF123, RNF146, RNF17, RNF182, RNF214, RNF6, RNU6-1107P, RNU6-1234P, RNU6-1243P, RNU6-1257P, RNU6-436P, RNU6-759P,
RNU6-782P, RNU6-8, RNU6-836P, RNU6ATAC34P, RNVU1-2, RNY1P3, RNY3, RNY4P14, ROM1, RORA-AS1, RPGRIP1L, RPH3A, RPL10AP13, RPL11, RPL12P3, RPL13AP3, RPL23AP12, RPL34, RPL34-DT, RPL35P9, RPL38, RPL39, RPL7, RPN2, RPRD1A,
RPRD1B, RPS29, RPS4XP16, RPS6KA5, RPS6P23, RPS8P1, RPSAP1, RPSAP64, RSPH3, RTCA, RTKN, RUBCNL, RWDD2B, RWDD3, RWDD3-DT, SAMD4B, SAMTOR, SAP18, SAT1, SAT1-DT, SATB1, SCAND1, SCARNA13, SCARNA17, SCGN,
SCN9A, SCTR, SDCBP, SDR39U1, SEC13, SEC22C, SEC23A, SEC31A, SEC61A1, SECISBP2, SELENBP1, SELENOOLP, SELENOP, SEPTIN7, SEPTIN9, SERGEF, SERTAD3, SERTAD3-AS1, SETD4, SETDB2, SEZ6L2, SFI1, SFR1, SGIP1, SH2D6,
SH3BGR, SH3KBP1, SH3TC1, SHD, SHISA2, SIDT1, SIRPB2, SIRPD, SKA3, SLA2, SLBP, SLC16A12, SLC17A9, SLC1A4, SLC20A2, SLC22A2, SLC23A2, SLC25A30, SLC31A1, SLC35A5, SLC35D4, SLC35F4, SLC35F5, SLC37A3, SLC37A4,
SLC39A8, SLC40A1, SLC45A1, SLC46A3, SLC47A1, SLC4A4, SLC8B1, SLC9A8, SLCO4A1, SLF2, SLFN12, SLX4, SMAD3-AS1, SMAD4, SMARCA5, SMG1P3, SMG9, SMIM13, SMURF2, SND1, SNHG10, SNHG11, SNHG15, SNHG31, SNHG32,
SNHG5, SNORA71E, SNORD35B, SNORD48, SNORD50B, SNRNP40, SNRNP70, SNUPN, SNX14, SNX16, SNX19P4, SOCS4, SOD1, SON, SORBS1, SOX1-OT, SOX6, SPAG16, SPATA2, SPATA7, SPATS2L, SPECC1, SPECC1-DT, SPHK1, SPIDR,
SPINT1, SPMIP2, SPMIP4, SPOCD1, SPOP, SPTAN1, SRC, SRP54, SRRD, SRRM1, SRSF5, SSH2, SSU72-AS1, SSX2IP, STAM, STAM-DT, STAM2, STARD3, STAT3, STK17B, STN1, STRADB, STRIP2, STRN3, STT3A,
STT3A-AS1, STX18, STX18-AS1, SUB1, SUGT1, SUGT1-DT, SULT1A1, SUPT20H, SUSD4, SYMPK, SYNE2, SYNJ1, SYS1, SYS1-DBNDD2, SYT5, SYTL3, SZT2, TACC1, TADA2B, TAF1, TAF3, TAF6L, TAGAP-AS1, TASP1, TBC1D32,
TBCD, TBL3, TCAF1, TCF4, TCF7L2, TCOF1, TCP1P2, TCTN1, TDRD3, TEX10, TEX14, TEX29, TEX30, TFDP2, TGFB3, TGM5, THADA, THAP1, THAP9, THAP9-AS1, THNSL1, THOC1, THOC5, TIAM1, TIMM23,
TLDC2, TLK1, TLK2, TLR9, TM7SF2, TMC6, TMED10, TMED5, TMEM106A, TMEM116, TMEM123, TMEM135, TMEM141, TMEM150B, TMEM175, TMEM230, TMEM263, TMEM263-DT, TMEM272, TMEM50B, TMEM86A, TMEM91, TMIGD3, TMOD4, TMPPE,
TMPRSS15, TMX3, TMX4, TNFRSF19, TNFRSF4, TNKS2, TNKS2-DT, TOGARAM1, TONSL, TOP1MT, TOX2, TPD52L2, TPM2, TPMT, TPR, TPX2, TRADD, TRAK2, TRAM1, TRAPPC1, TRBV8-1, TRIM5, TRIM9, TRIP10, TRPM8,
TSPAN4, TSPYL1, TTC3, TTC3-AS1, TTC33, TTC39A, TTI1, TTLL4, TTLL5, TUBA1A, TUBG1, TUBGCP3, TUBGCP4, TXLNB, TXNDC12, TXNDC16, TXNIP, TYMS, TYW1B, UBAC2, UBAP2, UBE2H, UBE2L3, UBE3D, UBE4B,
UBN1, UFL1, UGGT2, UNC79, UNKL, UNKL-AS1, UQCC1, UQCRC2, USP17L18, USP25, USP37, USP39, USP40, USPL1, UTP18, VAC14, VAMP2, VANGL1, VARS2, VASH1, VIP, VN1R87P, VPS13A-AS1, VPS13B, VPS13B-DT,
VPS16, VPS26C, VPS36, VWA3B, VWA8, VWA8-AS1, VXN, WAC, WARS1, WARS2-AS1, WASH2P, WASH3P, WASHC4, WBP1, WBP2, WDFY2, WDFY4, WDHD1, WDR1, WDR19, WDR27, WDR31, WDR91, WDTC1, WIPF1,
WNT2B, WNT8A, WWC3, WWP2, XKR5, XKR7, XPO6, XPO7, XTBD1P3, YAP1P1, YPEL1, Y_RNA, Z98752.4, ZAP70, ZBED3, ZBED3-AS1, ZBTB17, ZBTB18, ZBTB26, ZBTB46, ZC3H13, ZC3H14, ZC3H15, ZC3H18, ZC3HC1,
ZCWPW1, ZDHHC13, ZDHHC14, ZFAND4, ZFC3H1, ZFP69B, ZFP90, ZGRF1, ZHX3, ZMYM4, ZNF101, ZNF121, ZNF155, ZNF16, ZNF19, ZNF217, ZNF219, ZNF225, ZNF225-AS1, ZNF235, ZNF256, ZNF260, ZNF263, ZNF276, ZNF280C,
ZNF280D, ZNF283, ZNF32, ZNF343, ZNF365, ZNF460, ZNF460-AS1, ZNF544, ZNF548, ZNF573, ZNF582, ZNF582-DT, ZNF606, ZNF624, ZNF653, ZNF672, ZNF679, ZNF732, ZNF775, ZNF821, ZNF839, ZNFX1, ZSCAN25, ZSWIM9
